Relations of Homo sapiens SLC26A2 in curated interaction databases, through Pathway Commons

SLC26A2 interacts with ARF6 (BioGRID) [PMID 34079125]; C3orf52 (BioGRID) [PMID 33961781]; CANX (BioGRID) [PMID 35271311]; CFTR (IntAct) [PMID 36012204]; CLEC12B (BioGRID) [PMID 33961781]; CRLF2 (BioGRID) [PMID 33961781]; CTLA4 (BioGRID) [PMID 33961781]; CTXN1 (BioGRID) [PMID 33961781]; DGCR2 (BioGRID) [PMID 33961781]; ENTREP1 (IntAct/BioGRID) [PMID 26186194, 28514442, 33961781]; ERGIC3 (IntAct/BioGRID) [PMID 26186194, 28514442, 33961781]; HRAS (BioGRID) [PMID 30639242]; HSD3B7 (BioGRID) [PMID 34079125]; KCNK3 (IntAct) [PMID 36012204]; KRAS (BioGRID) [PMID 30639242, 34079125]; LAMP1 (BioGRID) [PMID 34079125]; LATS1 (BioGRID) [PMID 35941108]; LGALS3 (IntAct/BioGRID) [PMID 26186194, 28514442, 33961781]; LGALS8 (IntAct/BioGRID) [PMID 26186194, 28514442, 33961781]; LGALS9 (BioGRID) [PMID 33961781]; LGALS9B (BioGRID) [PMID 33961781]; LRRC55 (BioGRID) [PMID 33961781]; MAGEA8 (BioGRID) [PMID 33961781]; MARCHF1 (BioGRID) [PMID 33961781]; MGAT4B (BioGRID) [PMID 22939629].
SLC26A2 interacts with NNT (BioGRID) [PMID 22939629]; PMEL (IntAct/BioGRID) [PMID 28514442]; RAB2A (BioGRID) [PMID 34079125]; RAB35 (BioGRID) [PMID 34079125]; RAB5C (BioGRID) [PMID 34079125]; RAB7A (BioGRID) [PMID 34432599]; RHOB (BioGRID) [PMID 34079125]; RHOF (BioGRID) [PMID 31871319]; SLC20A1 (BioGRID) [PMID 33961781]; SLC22A16 (IntAct/BioGRID) [PMID 28514442, 33961781]; SLC22A2 (BioGRID) [PMID 33961781]; SLC22A4 (BioGRID) [PMID 33961781]; SLC22A6 (IntAct/BioGRID) [PMID 28514442, 33961781]; SLC22A9 (IntAct/BioGRID) [PMID 28514442]; SLC26A6 (BioGRID) [PMID 33961781]; SLC31A2 (BioGRID) [PMID 33961781]; TMEM52B (IntAct/BioGRID) [PMID 28514442, 33961781]; TMEM59 (BioGRID) [PMID 33961781]; TMEM74 (BioGRID) [PMID 33961781]; TNFAIP3 (IntAct/BioGRID) [PMID 30561431]; TNFRSF10C (BioGRID) [PMID 33961781]; TSPAN10 (BioGRID) [PMID 33961781]; VAPB (IntAct/BioGRID) [PMID 26186194, 28514442, 33961781]; YTHDC1 (BioGRID) [PMID 34048709].